# GOBP_POSITIVE_REGULATION_OF_MRNA_CATABOLIC_PROCESS

Organism: Mus musculus
Source: MSigDB 2026.2.Mm, GO biological process

positive regulation of mRNA catabolic process

Members (125):
Ago2 Ago3 Alkbh5 Btg2 Caprin1 Celf1 CK137956 Cnot1 Cnot2 Cnot3 Cnot4 Cnot6 Cnot6l Cnot7 Cnot8 Cnot9 Cpeb3 Csde1 Cul4a Dcaf12 Dcp1a Dcp1b Dcp2 Dcps Dhx36
Dhx9 Dis3l2 Dnd1 Eif4enif1 Elavl1 Epha4 Fmr1 Fto Fxr1 Fxr2 Gigyf2 Gtpbp1 Gtsf1 Helz Hnrnpd Hnrnpu Igf2bp1 Jak2 Khnyn Khsrp Lsm1 Mapk8 Mapk9 Mettl14 Mettl16
Mettl3 Mex3d Mir144 Mir196a-1 Mir196a-2 Mir196b Mir451a Mir451b Mir7578 Mlh1 Mov10 Nanos1 Nanos2 Nanos3 Noct Nynrin Pabpc1 Pabpn1 Pabpn1l Paip1 Pan2 Pan3 Parn Patl1 Patl2
Pde12 Pias4 Piwil1 Piwil2 Piwil4 Plekhn1 Pnldc1 Pnpt1 Prr5l Pum1 Qki Rbm24 Rbm33 Rbx1 Rc3h1 Rc3h2 Rida Rock1 Rock2 Samd4 Samd4b Senp1 Stat3 Syncrip Tardbp
Tent4a Tent4b Tnrc6a Tnrc6b Tnrc6c Tob1 Trim71 Ttc5 Tut1 Tut4 Tut7 Upf1 Ybx1 Ythdf1 Ythdf2 Ythdf3 Zc3h12a Zc3h12b Zc3h12c Zc3h12d Zc3hav1 Zfp36 Zfp36l1 Zfp36l2 Zfp36l3

Exact source: GO:0061014
